Organism: Gallus gallus
Source: Gene Ontology annotations
Aspect: molecular function
Evidence codes: IBA biological aspect of ancestor; IEA electronic annotation

Genes annotated directly (3):
- A0A8V0YDX3: enables, IBA; IEA
- DRD4 (dopamine receptor D4): enables, IEA
- ADRA2A (adrenoceptor alpha 2A): enables, IEA

GO term: norepinephrine binding
Binding to norepinephrine, (3,4-dihydroxyphenyl-2-aminoethanol), a hormone secreted by the adrenal medulla and a neurotransmitter in the sympathetic peripheral nervous system and in some tracts of the CNS. It is also the biosynthetic precursor of epinephrine.
Identifier: GO:0051380
Synonyms: noradrenaline binding
Parent terms: is a cation binding; is a catecholamine binding
